Organism: Macaca mulatta
Source: Gene Ontology annotations
Aspect: biological process
Evidence codes: IEA electronic annotation; ISS sequence or structural similarity

Genes annotated directly (1):
- LILRB1 (leukocyte immunoglobulin like receptor B1): involved in, ISS

Genes annotated directly: involved in, IEA (9):
CACTIN, MORC3, PPM1B, PTPRS, PYCARD, REL, RELB, TRAIP, YY1

GO term: negative regulation of interferon-beta production
Any process that stops, prevents, or reduces the frequency, rate, or extent of interferon-beta production.
Identifier: GO:0032688
Synonyms: down regulation of interferon-beta production; down-regulation of interferon-beta production; downregulation of interferon-beta production; negative regulation of IFN-beta production
Parent terms: is a negative regulation of type I interferon production; is a regulation of interferon-beta production
Regulates: negatively regulates interferon-beta production
